Organism: Homo sapiens
Source: Harmonizome dataset Pathway Commons Protein-Protein Interactions
Set type: interacting protein
Association: protein-protein associations from low-throughput or high-throughput protein-protein interaction data
Measurement: association by data aggregation

Genes (1):
RXFP2

Set: INSL3
insulin-like 3 (Leydig cell). This gene encodes a member of the insulin-like hormone superfamily. The encoded protein is mainly produced in gonadal tissues. Studies of the mouse counterpart suggest that this gene may be involved in the development of urogenital tract and female fertility. This protein may also act as a hormone to regulate growth and differentiation of gubernaculum, and thus mediating intra-abdominal testicular descent. Mutations in this gene may lead to cryptorchidism. Alternate splicing results in multiple transcript variants. [provided by RefSeq, May 2012] (NCBI Entrez Gene Database, 3640)
Link: http://www.ncbi.nlm.nih.gov/gene/3640
